# positive regulation of microtubule depolymerization

Organism: Bos taurus
Source: Gene Ontology annotations
Aspect: biological process
Evidence codes: IEA electronic annotation

Any process that activates or increases the frequency, rate or extent of microtubule depolymerization.

Genes annotated directly (3):
- AURKB (aurora kinase B): involved in, IEA
- KATNB1 (katanin regulatory subunit B1): involved in, IEA
- SPAST (spastin): involved in, IEA

Identifier: GO:0031117
Synonyms: microtubule destabilization; positive regulation of microtubule disassembly; up regulation of microtubule depolymerization; up-regulation of microtubule depolymerization; upregulation of microtubule depolymerization
Parent terms: is a positive regulation of microtubule polymerization or depolymerization; is a regulation of microtubule depolymerization; is a positive regulation of protein depolymerization; is a positive regulation of supramolecular fiber organization
Regulates: positively regulates microtubule depolymerization
